Gene set: C2
Species: Homo sapiens
Database: Harmonizome dataset Pathway Commons Protein-Protein Interactions
Description: complement component 2. Component C2 is a serum glycoprotein that functions as part of the classical pathway of the complement system. Activated C1 cleaves C2 into C2a and C2b. The serine proteinase C2a then combines with complement factor 4b to create the C3 or C5 convertase. Deficiency of C2 has been reported to associated with certain autoimmune diseases and SNPs in this gene have been associated with altered susceptibility to age-related macular degeneration. This gene localizes within the class III region of the MHC on the short arm of chromosome 6. Alternative splicing results in multiple transcript variants encoding distinct isoforms. Additional transcript variants have been described in publications but their full-length sequence has not been determined.[provided by RefSeq, Mar 2009] (NCBI Entrez Gene Database, 717)
Link: http://www.ncbi.nlm.nih.gov/gene/717
Set type: interacting protein
Association: protein-protein associations from low-throughput or high-throughput protein-protein interaction data
Measurement: association by data aggregation

Genes (29):
C5, HNF4A, MASP2, FCN2, IGLC1, FCN3, IGKV4-1, IGLC3, C1QA, HNF1A, ONECUT1, IGLC6, C4B, IGHG3, FCN1, MBL2, IGLC2, IGHG4, PSMA4, IGHG2, C3, IGKV1-5, C1S, C1R, C1QC,
IGKC, IGHG1, C1QB, MASP1
